# autosomal dominant intellectual developmental disorder 50

Organism: Caenorhabditis elegans
Source: Alliance of Genome Resources disease annotations
Evidence codes: IEA electronic annotation

An autosomal dominant intellectual developmental disorder that has material basis in heterozygous mutation in the NAA15 gene on chromosome 4q31.

Associated genes (1):
- hpo-29 (N-alpha-acetyltransferase 16, NatA auxiliary subunit): implicated via orthology, IEA based on NAA15 (Hsa)

Identifier: DOID:0080233
Synonyms: autosomal dominant intellectual developmental disorder-50 with behavioral abnormalities; autosomal dominant mental retardation 50; INTELLECTUAL DISABILITY, AUTOSOMAL DOMINANT 50; MRD50; NAA15-RELATED DISORDER
Parent terms: is a autosomal dominant intellectual developmental disorder
